CAPRIN1
Homo sapiens, miEAA, miRTarBase mature

microRNAs (61):
- hsa-miR-483-3p
- hsa-miR-224-3p
- hsa-miR-6873-3p
- hsa-miR-1-3p
- hsa-miR-3678-3p
- hsa-miR-4677-5p
- hsa-miR-16-5p
- hsa-miR-1296-5p
- hsa-miR-141-5p
- hsa-miR-6867-3p
- hsa-miR-222-3p
- hsa-miR-6844
- hsa-miR-92b-3p
- hsa-miR-758-3p
- hsa-miR-6509-5p
- hsa-miR-452-3p
- hsa-miR-497-3p
- hsa-miR-302d-5p
- hsa-miR-548c-3p
- hsa-miR-33b-5p
- hsa-miR-6832-3p
- hsa-miR-6868-3p
- hsa-miR-223-3p
- hsa-miR-6715a-3p
- hsa-miR-2113
- hsa-miR-3667-3p
- hsa-miR-92a-3p
- hsa-miR-522-3p
- hsa-miR-21-5p
- hsa-miR-6845-3p
- hsa-miR-4659b-3p
- hsa-miR-589-3p
- hsa-miR-4317
- hsa-miR-587
- hsa-miR-4694-3p
- hsa-miR-567
- hsa-miR-2467-3p
- hsa-miR-204-5p
- hsa-miR-331-5p
- hsa-miR-942-5p
- hsa-miR-1-5p
- hsa-miR-1197
- hsa-miR-33a-5p
- hsa-miR-7113-3p
- hsa-miR-22-5p
- hsa-miR-4469
- hsa-miR-129-5p
- hsa-miR-4659a-3p
- hsa-miR-5010-3p
- hsa-miR-4678
- hsa-miR-4287
- hsa-miR-2116-5p
- hsa-miR-484
- hsa-miR-302b-5p
- hsa-miR-3117-3p
- hsa-miR-211-5p
- hsa-miR-34a-5p
- hsa-miR-6777-3p
- hsa-miR-6734-3p
- hsa-miR-4685-3p
- hsa-miR-124-3p
